19699293-TableS5
Homo sapiens, Harmonizome dataset GeneSigDB Published Gene Signatures

Study: PMID:19699293
Link: http://genesigdb.org/genesigdb/signaturedetail.jsp?signatureId=19699293-TableS5
Set type: PubMedID
Association: gene-PubMedID associations by PubMedID of publication reporting gene signature
Measurement: association by data aggregation

Genes (75):
- ACADM (acyl-CoA dehydrogenase medium chain)
- ADA (adenosine deaminase)
- ADM (adrenomedullin)
- ALCAM (activated leukocyte cell adhesion molecule)
- APLP2 (amyloid beta precursor like protein 2)
- AREG (amphiregulin)
- ATP2A3 (ATPase sarcoplasmic/endoplasmic reticulum Ca2+ transporting 3)
- ATP6V0C (ATPase H+ transporting V0 subunit c)
- AZU1 (azurocidin 1)
- BLVRB (biliverdin reductase B)
- CA2 (carbonic anhydrase 2)
- CAT (catalase)
- CCND3 (cyclin D3)
- CCT3 (chaperonin containing TCP1 subunit 3)
- CD302 (CD302 molecule)
- CD36 (CD36 molecule (CD36 blood group))
- CD63 (CD63 molecule)
- CEBPD (CCAAT enhancer binding protein delta)
- CFD (complement factor D)
- CHRFAM7A (CHRNA7 (exons 5-10) and FAM7A (exons A-E) fusion)
- CSTA (cystatin A)
- CTSA (cathepsin A)
- CTSD (cathepsin D)
- CTSG (cathepsin G)
- CXCL8 (C-X-C motif chemokine ligand 8)
- CYFIP2 (cytoplasmic FMR1 interacting protein 2)
- DNTT (DNA nucleotidylexotransferase)
- DPYSL2 (dihydropyrimidinase like 2)
- DYNLL1 (dynein light chain LC8-type 1)
- EZR (ezrin)
- FTL (ferritin light chain)
- GRN (granulin precursor)
- HLA-DQB1 (major histocompatibility complex, class II, DQ beta 1)
- HOXA9 (homeobox A9)
- IL18 (interleukin 18)
- IRF2 (interferon regulatory factor 2)
- ITGAX (integrin subunit alpha X)
- LEPROT (leptin receptor overlapping transcript)
- LMNA (lamin A/C)
- LYZ (lysozyme)
- MAN2A2 (mannosidase alpha class 2A member 2)
- MBOAT7 (membrane bound acylglycerophosphatidylinositol O-acyltransferase MBOAT7)
- MCL1 (MCL1 apoptosis regulator, BCL2 family member)
- MCM3 (minichromosome maintenance complex component 3)
- MGLL (monoglyceride lipase)
- MGST1 (microsomal glutathione S-transferase 1)
- MSH6 (mutS homolog 6)
- MYB (MYB proto-oncogene, transcription factor)
- MYL6B (myosin light chain 6B)
- NAMPT (nicotinamide phosphoribosyltransferase)
- NFKBIA (NFKB inhibitor alpha)
- PABPC1 (poly(A) binding protein cytoplasmic 1)
- PLEK (pleckstrin)
- PPBP (pro-platelet basic protein)
- PPIF (peptidylprolyl isomerase F)
- PRORP (protein only RNase P catalytic subunit)
- PTX3 (pentraxin 3)
- RAB1A (RAB1A, member RAS oncogene family)
- RB1 (RB transcriptional corepressor 1)
- RBBP4 (RB binding protein 4, chromatin remodeling factor)
- SMARCA4 (SWI/SNF related BAF chromatin remodeling complex subunit ATPase 4)
- SNRPN (small nuclear ribonucleoprotein polypeptide N)
- SPTAN1 (spectrin alpha, non-erythrocytic 1)
- SQSTM1 (sequestosome 1)
- SRGN (serglycin)
- STMN1 (stathmin 1)
- STOM (stomatin)
- TCF3 (transcription factor 3)
- TIA1 (TIA1 cytotoxic granule associated RNA binding protein)
- TMPO (thymopoietin)
- TOP2B (DNA topoisomerase II beta)
- TRAC (T cell receptor alpha constant)
- UBE2V2 (ubiquitin conjugating enzyme E2 V2)
- UBL4A (ubiquitin like 4A)
- ZAP70 (zeta chain of T cell receptor associated protein kinase 70)
